Organism: Homo sapiens
Source: Harmonizome dataset Reactome Pathways 2014
Set type: pathway

Genes (23):
CD247, CD3D, CD3E, CD3G, CD4, CSK, HLA-DPA1, HLA-DPB1, HLA-DQA1, HLA-DQA2, HLA-DQB1, HLA-DQB2, HLA-DRA, HLA-DRB1, HLA-DRB3, HLA-DRB4, HLA-DRB5, LCK, PAG1, PTPRC, TRAC, TRBC1, TRBV12-3

Gene list: Phosphorylation of CD3 and TCR zeta chains
Link: http://www.reactome.org/PathwayBrowser/#/R-HSA-202427
